Gene set: 5'-3' RNA polymerase activity
Species: Homo sapiens
Database: Harmonizome dataset GO Molecular Function Annotations 2023
Description: Catalysis of the reaction: nucleoside triphosphate + RNA(n) = diphosphate + RNA(n+1); the synthesis of RNA from ribonucleotide triphosphates in the presence of a nucleic acid template. (Gene Ontology, GO_0034062)
Link: http://amigo.geneontology.org/amigo/term/GO:0034062
Set type: molecular function
Association: gene-molecular function associations from curated gene annotations
Measurement: association by literature curation

Genes (19):
- CRCP (CGRP receptor component)
- MED20 (mediator complex subunit 20)
- MED21 (mediator complex subunit 21)
- POLR1A (RNA polymerase I subunit A)
- POLR1C (RNA polymerase I and III subunit C)
- POLR2A (RNA polymerase II subunit A)
- POLR2E (RNA polymerase II, I and III subunit E)
- POLR2I (RNA polymerase II subunit I)
- POLR2J (RNA polymerase II subunit J)
- POLR2L (RNA polymerase II, I and III subunit L)
- POLR3A (RNA polymerase III subunit A)
- POLR3C (RNA polymerase III subunit C)
- POLR3F (RNA polymerase III subunit F)
- POLR3G (RNA polymerase III subunit G)
- POLR3H (RNA polymerase III subunit H)
- POLR3K (RNA polymerase III subunit K)
- POLRMT (RNA polymerase mitochondrial)
- TERT (telomerase reverse transcriptase)
- TRNT1 (tRNA nucleotidyl transferase 1)
